# MP_ABNORMAL_VITELLINE_VEIN_CONNECTION

Organism: Mus musculus
Source: MSigDB 2026.2.Mm, Mammalian Phenotype Ontology

aberrant or missing attachment of the paired veins that carry blood from the yolk sac back to the embryo

Members (16):
- 4933434E20Rik
- Rpgrip1l (Rpgrip1-like)
- Setd5 (SET domain containing 5)
- Morc2a (microrchidia 2A)
- Crim1 (cysteine rich transmembrane BMP regulator 1)
- Adamts3 (ADAM metallopeptidase with thrombospondin type 1 motif 3)
- Coro1c (coronin, actin binding protein 1C)
- Prmt7 (protein arginine N-methyltransferase 7)
- Cog6 (component of oligomeric golgi complex 6)
- Polb (polymerase (DNA directed), beta)
- Trim45 (tripartite motif-containing 45)
- Psph (phosphoserine phosphatase)
- Pdzk1 (PDZ domain containing 1)
- H13 (histocompatibility 13)
- Chst11 (carbohydrate sulfotransferase 11)
- Chtop (chromatin target of PRMT1)

Exact source: MP:0013859
